HP_SHOULDER_GIRDLE_MUSCLE_WEAKNESS
Homo sapiens, MSigDB 2026.2.Hs, Human Phenotype Ontology

Shoulder girdle muscle weakness. The shoulder, or pectoral, girdle is composed of the clavicles and the scapulae. Shoulder-girdle weakness refers to lack of strength of the muscles attaching to these bones, that is, lack of strength of the muscles around the shoulders. [https://orcid.org/0000-0002-0736-9199]

Exact source: HP:0003547

Members (46):
TPM3, ABHD5, TNNT1, CFL2, DNAJB6, DYSF, COL6A3, TNPO3, HACD1, TRIM32, HNRNPDL, MT-TE, SMN1, GALC, VCP, TTN, DNA2, MAP3K20, RYR1, PNPLA2, TWNK, GDAP1, ITGA7, FKRP, MUSK,
MYL2, ANO5, GYG1, MATR3, BICD2, HSPB8, GNE, POLG2, SLC25A4, TPM2, SELENON, PSAP, PLIN4, RRM2B, MYH7, LRIF1, MYOT, FRG1, SMN2, ACTA1, POLG
